Compounds and their targets, DrugCentral
Organism: Rattus norvegicus
Each line gives the genes, then the name.

Ar (pKi 9.57; transcription factor); Nr3c1 (pIC50 4.7; transcription factor); Nr3c2 (pIC50 5.68; transcription factor) -> androstanolone
Asah1 (pIC50 7.54; enzyme) -> carmofur
Avpr2 (antagonist; pKi 8.9; gpcr); Avpr1a (antagonist; pKi 6.5; gpcr) -> tolvaptan
Avpr2 (pIC50 7.92; gpcr); Avpr1a (pIC50 5.85; gpcr); Avpr1b (pIC50 5.3; gpcr) -> mozavaptan
Bche (pIC50 5.23; enzyme); Ache (pIC50 6.27; enzyme) -> galantamine
Bche (pIC50 6.46; enzyme); Ache (pIC50 5.74; enzyme) -> rivastigmine
Bche (pIC50 6.658; enzyme); Ache (pIC50 6.569; enzyme) -> ipidacrine
Bche (pIC50 8.12; enzyme); Ache (pIC50 9.17; enzyme) -> physostigmine
Bdkrb2 (pKi 10.11; gpcr); Bdkrb1 (antagonist; pKi 6.4; gpcr) -> icatibant
Cacna1b (blocker; pIC50 10.3; ion channel); Cacna1a (blocker; pIC50 6.3; ion channel) -> ziconotide
Cacna1b (blocker; pIC50 6.7; ion channel) -> cilnidipine
Cacna1c (gating inhibitor; pIC50 6; ion channel); Cacna1s (gating inhibitor; pIC50 6; ion channel) -> (S)-nitrendipine
Cacna1c (pIC50 7.27; ion channel); Cacna1d (pIC50 7.34; ion channel); Cacna1s (pKi 7.8; ion channel) -> diltiazem
Cacna1c (pKd 6.68; ion channel); Cacna1d (pKd 6.68; ion channel); Cacna1s (pKd 6.68; ion channel) -> prenylamine
Cacna1c (pKi 8.7; ion channel) -> amlodipine
Cacna1d (pIC50 6.66; ion channel) -> isradipine
Cacna1g (blocker; pIC50 7; ion channel) -> efonidipine
Casr (agonist; pKd 4; gpcr) -> framycetin
Casr (agonist; pKd 4; gpcr) -> neomycin
Cckar (agonist; pIC50 4.4; gpcr) -> rebamipide
Cckar (agonist; pKd 9.3; gpcr); Cckbr (pKi 9.39; gpcr) -> pancreozymin
Cckar (antagonist; pIC50 6.5; gpcr) -> loxiglumide
Cckar (pIC50 4.19; gpcr) -> alprazolam
Cckar (pIC50 6.22; gpcr); Cckbr (pIC50 8.17; gpcr) -> pentagastrin
Cckar (pKi 10.05; gpcr); Cckbr (pKi 9.39; gpcr) -> sincalide
Chrm1 (antagonist; pKi 8.6; gpcr) -> hexocyclium
Chrm1 (pIC50 4.77; gpcr); Ache (pIC50 4.07; enzyme) -> minaprine
Chrm2 (allosteric modulator; pKi 5.6; gpcr) -> gallamine
Chrm2 (antagonist; pKi 8.14; gpcr); Chrm1 (antagonist; pKi 8.51; gpcr) -> profenamine
Chrm2 (antagonist; pKi 8.8; gpcr) -> dexetimide
Chrm2 (pKd 8.57; gpcr); Chrm1 (pKd 8.6; gpcr); Chrm3 (pKd 8.59; gpcr) -> methylatropine
Chrm2 (pKi 6.92; gpcr); Chrm1 (pKi 8; gpcr); Chrm3 (pKi 8; gpcr) -> solifenacin
Chrm2 (pKi 7.2; gpcr); Chrm3 (pKi 8.6; gpcr) -> darifenacin
Chrm2 (pKi 7.5; gpcr); Chrm1 (pKi 8.92; gpcr); Slc6a3 (pKi 5.29; transporter) -> caramiphen
Chrm2 (pKi 9.11; gpcr); Chrm1 (pKi 9.54; gpcr); Chrm3 (pKi 9.74; gpcr) -> ipratropium
Chrm2 (pKi 9.82; gpcr); Chrm1 (pKi 9.8; gpcr); Chrm3 (pKi 9.52; gpcr) -> tiotropium bromide
Chrm3 (pEC50 10.3; gpcr) -> methscopolamine
Chrna4 (pKi 4.66; ion channel); Chrnb2 (pKi 4.66; ion channel) -> hexamethonium
Chrna4 (pKi 5.24; ion channel); Chrnb2 (pKi 5.24; ion channel) -> decamethonium
Chrna4 (pKi 9.47; ion channel); Chrna7 (pKi 9.05; ion channel) -> cytisine
